# Abnormal glucose

Organism: Homo sapiens
Source: Enrichr library PheWeb 2019
Set type: genes mapped to variants associated with a trait
Resource: http://pheweb.sph.umich.edu/

Genes (27):
BTAF1, C14orf132, CALB1, CCDC171, CPEB3, CTD-3222D19.2, DNAJC5, FGFBP3, FSTL1, HECW2, HIF1AN, HLA-DOB, HLA-DQA2, HLA-DQB2, INTU, JAG1, MBOAT7, NAALADL2, NCAM2, NLRP11, PARM1, PELI2, PPP1R12A, RP11-723G8.2, RPL7,
SLC35E1, TAFA5
